# DACINOSTAT

Organism: Homo sapiens
Source: Probes & Drugs

Targets (6):
- HDAC1 (histone deacetylase 1): biochemical pActivity 8.34
- HDAC2 (histone deacetylase 2): biochemical pActivity 8.15
- HDAC3 (histone deacetylase 3): biochemical pActivity 8.25
- HDAC4 (histone deacetylase 4): biochemical pActivity 7.37
- HDAC6 (histone deacetylase 6): biochemical pActivity 8.08
- HDAC8 (histone deacetylase 8): biochemical pActivity 6.4
